Organism: Homo sapiens
Source: Harmonizome dataset DisGeNET Gene-Phenotype Associations
Set type: phenotype
Association: gene-phenotype associations curated from genetic association studies
Measurement: genetic association by data aggregation from genome-wide association and other genetic association studies

Genes (8):
- CDKL5 (cyclin dependent kinase like 5)
- SCN8A (sodium voltage-gated channel alpha subunit 8)
- MECP2 (methyl-CpG binding protein 2)
- ACO2 (aconitase 2)
- PIGQ (phosphatidylinositol glycan anchor biosynthesis class Q)
- POLR3H (RNA polymerase III subunit H)
- UNC80 (unc-80 subunit of NALCN channel complex)
- PTCH1 (patched 1)

Set: Appendicular Hypotonia
Link: https://www.disgenet.org/browser/0/1/0/C4022919
